# SRGAP3-AS1

Organism: Homo sapiens
Source: Enrichr library lncHUB lncRNA Co-Expression
Set type: genes whose expression correlates most with the named gene across public RNA-seq samples
Resource: https://amp.pharm.mssm.edu/lnchub/

Genes (100):
- ADAM22 (ADAM metallopeptidase domain 22)
- ADCYAP1R1 (ADCYAP receptor type I)
- ADGRB3 (adhesion G protein-coupled receptor B3)
- ADGRL3 (adhesion G protein-coupled receptor L3)
- AMER2 (APC membrane recruitment protein 2)
- APC (APC regulator of Wnt signaling pathway)
- APC2 (APC regulator of Wnt signaling pathway 2)
- ARNT2 (aryl hydrocarbon receptor nuclear translocator 2)
- ASTN1 (astrotactin 1)
- ATP6V1G2 (ATPase H+ transporting V1 subunit G2)
- B3GAT1 (beta-1,3-glucuronyltransferase 1)
- BSN (bassoon presynaptic cytomatrix protein)
- CADM2 (cell adhesion molecule 2)
- CDH10 (cadherin 10)
- CDH20 (cadherin 20)
- CLASP2 (cytoplasmic linker associated protein 2)
- CLIP3 (CAP-Gly domain containing linker protein 3)
- CRTC1 (CREB regulated transcription coactivator 1)
- CSRNP3 (cysteine and serine rich nuclear protein 3)
- CTNND2 (catenin delta 2)
- DLGAP1 (DLG associated protein 1)
- DNAJC18 (DnaJ heat shock protein family (Hsp40) member C18)
- DNM3 (dynamin 3)
- DSCAM (DS cell adhesion molecule)
- FAM120C (family with sequence similarity 120 member C)
- FAM168A (family with sequence similarity 168 member A)
- FAM171B (family with sequence similarity 171 member B)
- GALNT13 (polypeptide N-acetylgalactosaminyltransferase 13)
- GNAO1 (G protein subunit alpha o1)
- GPM6A (glycoprotein M6A)
- GPM6B (glycoprotein M6B)
- GPR173 (G protein-coupled receptor 173)
- GPR75 (G protein-coupled receptor 75)
- GPRC5B (G protein-coupled receptor class C group 5 member B)
- GRIA2 (glutamate ionotropic receptor AMPA type subunit 2)
- GRIA3 (glutamate ionotropic receptor AMPA type subunit 3)
- GRIA4 (glutamate ionotropic receptor AMPA type subunit 4)
- GRID2 (glutamate ionotropic receptor delta type subunit 2)
- GRIK4 (glutamate ionotropic receptor kainate type subunit 4)
- KCND2 (potassium voltage-gated channel subfamily D member 2)
- KCNJ10 (potassium inwardly rectifying channel subfamily J member 10)
- KIF1A (kinesin family member 1A)
- KIF1B (kinesin family member 1B)
- KIF3A (kinesin family member 3A)
- KIF3C (kinesin family member 3C)
- KIF5C (kinesin family member 5C)
- KLHL32 (kelch like family member 32)
- LRIG1 (leucine rich repeats and immunoglobulin like domains 1)
- LRRC4C (leucine rich repeat containing 4C)
- LRRTM2 (leucine rich repeat transmembrane neuronal 2)
- LRRTM3 (leucine rich repeat transmembrane neuronal 3)
- LSAMP (limbic system associated membrane protein)
- MAP2 (microtubule associated protein 2)
- MAPK8IP1 (mitogen-activated protein kinase 8 interacting protein 1)
- MAPT (microtubule associated protein tau)
- MTCL3 (MTCL family member 3)
- NALCN (sodium leak channel, non-selective)
- NAP1L3 (nucleosome assembly protein 1 like 3)
- NCAM1 (neural cell adhesion molecule 1)
- NKAIN3 (sodium/potassium transporting ATPase interacting 3)
- NLGN2 (neuroligin 2)
- NLGN3 (neuroligin 3)
- NPAS3 (neuronal PAS domain protein 3)
- NRCAM (neuronal cell adhesion molecule)
- NRXN1 (neurexin 1)
- NTRK3 (neurotrophic receptor tyrosine kinase 3)
- OPHN1 (oligophrenin 1)
- PCYT1B (phosphate cytidylyltransferase 1B, choline)
- PEA15 (proliferation and apoptosis adaptor protein 15)
- PHYHIPL (phytanoyl-CoA 2-hydroxylase interacting protein like)
- PNMA1 (PNMA family member 1)
- PPP2R2B (protein phosphatase 2 regulatory subunit Bbeta)
- PTPRA (protein tyrosine phosphatase receptor type A)
- PTPRS (protein tyrosine phosphatase receptor type S)
- QKI (QKI, KH domain containing RNA binding)
- RBSN (rabenosyn, RAB effector)
- RFTN2 (raftlin family member 2)
- RTL6 (retrotransposon Gag like 6)
- RTN1 (reticulon 1)
- RTN3 (reticulon 3)
- SALL2 (spalt like transcription factor 2)
- SCD5 (stearoyl-CoA desaturase 5)
- SEPTIN3 (septin 3)
- SHISA7 (shisa family member 7)
- SLAIN1 (SLAIN family member 1)
- SLC25A26 (solute carrier family 25 member 26)
- SMARCC2 (SWI/SNF related BAF chromatin remodeling complex subunit C2)
- SRGAP3 (SLIT-ROBO Rho GTPase activating protein 3)
- SYT11 (synaptotagmin 11)
- TBC1D5 (TBC1 domain family member 5)
- TCF12 (transcription factor 12)
- TMEM132B (transmembrane protein 132B)
- TMOD2 (tropomodulin 2)
- TNR (tenascin R)
- TSPYL4 (TSPY like 4)
- USP46 (ubiquitin specific peptidase 46)
- WASF3 (WASP family member 3)
- ZDHHC22 (zDHHC palmitoyltransferase 22)
- ZNF425 (zinc finger protein 425)
- ZNF843 (zinc finger protein 843)
